# Charcot-Marie-Tooth disease type 2D

Organism: Caenorhabditis elegans
Source: Alliance of Genome Resources disease annotations
Evidence codes: IEA electronic annotation

A Charcot-Marie-Tooth disease type 2 that has material basis in mutation in the GARS1 gene.

Associated genes (1):
- gars-1 (Glycine--tRNA ligase): implicated via orthology, IEA based on GARS1 (Hsa), GRS1 (Sce), Gars1 (Mmu), GlyRS (Dme)

Identifier: DOID:0110164
Synonyms: autosomal dominant Charcot-Marie-Tooth disease type 2D; Charcot-Marie-Tooth disease, axonal, Type 2D; Charcot-Marie-Tooth disease, neuronal, Type 2D; Charcot-Marie-Tooth neuropathy, type 2D; CMT2D
Parent terms: is a Charcot-Marie-Tooth disease type 2; is a autosomal dominant disease
